# rheumatic heart disease

Organism: Homo sapiens
Source: Harmonizome dataset GAD Gene-Disease Associations
Set type: disease
Association: gene-disease associations curated from genetic association studies
Measurement: genetic association by data aggregation from genome-wide association and other genetic association studies

A heart valve disease that is characterized by repeated inflammation with fibrinous repair. The cardinal anatomic changes of the valve include leaflet thickening, commissural fusion, and shortening and thickening of the tendinous cords.It is caused by an autoimmune reaction to Group A beta-hemolytic streptococci (GAS) that results in valvular damage. (Human Disease Ontology, DOID_0050827)

Genes (15):
ACE, AGT, AGTR1, C5, HLA-A, HLA-B, HLA-C, HLA-DQA1, HLA-DQB1, HLA-DRB1, MBL2, TGFB1, TNF, TNFAIP3, TRAF1
